positive regulation of IP-10 production
Mus musculus, Gene Ontology annotations

Any process that activates or increases the frequency, rate, or extent of production of IP-10.

Identifier: GO:0071660
Synonyms: positive regulation of chemokine (C-C motif) ligand 10 production; positive regulation of CXCL10 production
Parent terms: is a positive regulation of chemokine production; is a regulation of IP-10 production
Regulates: positively regulates IP-10 production
Aspect: biological process
Evidence codes: IEA electronic annotation; ISO sequence orthology

Genes annotated directly (2):
- Dhx35 (DEAH-box helicase 35): involved in, IEA; ISO
- Mavs (mitochondrial antiviral signaling protein): involved in, ISO
